Organism: Xenopus tropicalis
Source: Gene Ontology annotations
Aspect: molecular function
Evidence codes: IBA biological aspect of ancestor

Genes annotated directly: enables, IBA (4):
llgl1, llgl2, stxbp5, stxbp5l

Further genes annotated to more specific terms (1):
limch1

GO term: myosin II binding
Binding to a class II myosin, any member of the class of 'conventional' double-headed myosins that includes muscle myosin.
Identifier: GO:0045159
Parent terms: is a myosin binding
Child terms with annotated genes: myosin II heavy chain binding (1)
